FMN2
Homo sapiens, miEAA, miRTarBase mature

microRNAs (4):
hsa-miR-4738-3p hsa-miR-374c-3p hsa-miR-4282 hsa-miR-335-5p
